Organism: Homo sapiens
Source: miEAA, NPInter mature

microRNAs (2):
hsa-miR-4644 hsa-miR-186-3p

microRNA set: NONHSAG010538
